cheating during chimeric sorocarp development
Dictyostelium discoideum, Gene Ontology annotations

Any process during chimeric sorocarp development that increases by which a cell increases the number of spore cells sharing its genotype at the expense of cells of other genotypes.

Identifier: GO:0099139
Parent terms: is a regulation of sorocarp spore cell differentiation; part of chimeric sorocarp development
Aspect: biological process
Evidence codes: IDA direct assay; IMP mutant phenotype

Genes annotated directly (24):
- pats1 (ROCO family protein kinase): acts upstream of or within, IMP PMID:18272966
- gxcKK (IQ calmodulin-binding domain-containing protein): acts upstream of or within, IMP PMID:18272966
- DDB_G0288547 (hypothetical protein): acts upstream of or within, IMP PMID:18272966
- dhkE (HisK family protein kinase): acts upstream of or within, IMP PMID:18272966
- docA (DOCK family protein): acts upstream of or within, IMP PMID:18272966
- DDB_G0290959 (hypothetical protein): acts upstream of or within, IMP PMID:18272966
- DDB_G0292148 (Arf GTPase activating protein): acts upstream of or within, IMP PMID:18272966
- DDB_G0290685: acts upstream of or within, IMP PMID:18272966
- DDB_G0273201 (DNA-binding HORMA domain-containing protein): acts upstream of or within, IMP PMID:18272966
- DDB_G0289789 (hypothetical protein): acts upstream of or within, IMP PMID:18272966
- DDB_G0283595 (patatin family protein): acts upstream of or within, IMP PMID:18272966
- pks2 (beta-ketoacyl synthase family protein): acts upstream of or within, IMP PMID:18272966
- DDB_G0280299 (hypothetical protein): acts upstream of or within, IMP PMID:18272966
- DDB_G0273727 (DNA-binding HORMA domain-containing protein): acts upstream of or within, IMP PMID:18272966
- DDB_G0280089 (hypothetical protein): acts upstream of or within, IMP PMID:18272966
- DDB_G0283373 (hypothetical protein): acts upstream of or within, IMP PMID:18272966
- DDB_G0277239 (hypothetical protein): acts upstream of or within, IMP PMID:18272966
- DDB_G0278585 (hypothetical protein): acts upstream of or within, IMP PMID:18272966
- DDB_G0290617 (FNIP repeat-containing protein): acts upstream of or within, IMP PMID:18272966; IMP PMID:23298336
- DDB_G0273809 (ZIP family zinc transporter): acts upstream of or within, IMP PMID:18272966
- DDB_G0273091 (ZIP family zinc transporter): acts upstream of or within, IMP PMID:18272966
- DDB_G0279405 (CAMKK family protein kinase): acts upstream of or within, IMP PMID:18272966
- DDB_G0287153 (hypothetical protein): acts upstream of or within, IMP PMID:18272966
- fbxA (F-box-containing protein): involved in, IMP PMID:10725352; IDA (part of DDANAT:0000068; occurs in DDANAT:0000012) PMID:38562996
